Organism: Homo sapiens
Source: ChEA3, Enrichr query co-occurrence library
Content: the 300 genes that most often appear with the factor in gene lists submitted for enrichment analysis

Co-occurring genes (298):
SRCAP, BHLHE40, PXDN, NCOA3, HOOK2, JUN, TRAF3, SRRM2, PDPK1, EGR1, TCF7L1, LRIG1, ARID1A, POLR1G, WNK1, ATXN2L, BRD2, TP53, CTDSP2, EP300, MEF2D, STAT3, KMT2A, NCOR2, MLF2,
CHD4, MRTFA, SP1, DDOST, TCF7L2, MKNK2, KMT2B, FOS, TCF12, SMARCC2, MYC, FANCA, RELA, PKN1, MELTF, POLR2A, RARA, HHAT, MAZ, SMARCA4, EFNA2, DNPEP, CREBBP, EPRS1, FGFR1,
HMGA1, AURKB, ENO1, STAT6, BCL6, PRKCSH, SPEN, NOP2, KLF6, NR5A1, MKI67, GNPDA1, ACIN1, MRPS7, POGZ, GAPDH, NUMA1, PKM, LCOR, JUNB, GNAS, ANKRD11, CDKN1A, BAZ2A, DDR2,
SMAD3, STAT1, VEGFA, JUND, HNRNPU, JARID2, CIC, DNMT1, ACTB, ASXL1, HNRNPA2B1, CHD3, RREB1, YWHAZ, HNRNPUL1, MDC1, MXI1, ITM2C, PGAP3, PTBP1, MCM7, FOXP1, PPRC1, NFKB2, ALDOA,
RNF213, NOL6, NXF1, POLR1B, HOOK1, NFE2L1, UBTF, DIDO1, SIN3A, SREBF1, YY1, NCAPD2, PRNP, EP400, ZFHX3, SQSTM1, PTPRF, KDM6B, CUX1, EZH2, PHF12, PBRM1, MCL1, YBX1, ARID5B,
RTN4, ACTN1, ZMYND8, EIF4G1, TRIM28, MRPS12, USF2, BPTF, EWSR1, PATZ1, BCL9, ETV6, MAX, FOXM1, CTCF, ARHGEF2, ATN1, HNRNPL, ILF3, PITRM1, MTA1, NOTCH1, CHD6, ARHGDIA, MEF2A,
NFKB1, FASN, SREBF2, SMAD4, UBR4, BCL9L, MNT, P4HB, PCBP2, CD44, EHMT1, KLF4, MARCKSL1, SMG7, SMAD2, EPB41, PDE4DIP, MACF1, HDAC1, NR2C2, GSK3A, FUS, LDLR, MLLT6, SPTAN1,
PLXNB2, FUBP1, KHSRP, SLC38A2, AKAP8L, PRRC2A, ATF3, SETDB1, RBPJ, ING4, PML, LASP1, MYH9, FN1, YBX3, U2AF2, PPARD, NR4A1, DHX15, KDM2A, ADAR, CELSR1, CCND3, NFIB, UBC,
SNRNP70, SGK1, HNRNPH1, CIRBP, ZBTB7B, SLC2A1, TRRAP, SRSF1, MAFF, CEBPB, ARNT, PRDM2, FOXJ2, IGF1R, CSTB, RUNX1, CREM, CPNE1, NSD1, PLEC, MED15, SLC3A2, AHNAK, TNFRSF1A, MCM2,
SRRM1, HP1BP3, NSD2, SLC7A5, PDLIM7, DDX17, MBD1, ATXN2, PLCG1, STAT5B, DDIT3, ARID2, PFKFB3, SFPQ, CD9, TNPO2, BCLAF1, MYB, PPP1R10, FLNB, STAT2, MAP2K3, CREB1, PIGU, NASP,
KMT2C, CCND2, HUWE1, MARK2, CRTC2, ZBTB40, CCND1, SP2, ZMIZ1, DVL3, FEM1C, ZFP36L2, SP3, MBNL1, SHC1, NFIA, ERC1, CDKN1B, H2AX, FOXO3, MIDN, POLR2D, ZNF687, NR4A2, PI4KB,
TPI1, NFIX, DPYSL2, KCNH4, TFRC, BRD4, CXXC1, GATAD2B, MOV10, NFYC, HCFC1, ACTG1, SRC, PRRC2B, NRP1, SMARCC1, CTNNB1, SRF, CHD7, PNISR, KHDRBS1, FOSL2, CBFB

Transcription factor: ZNF384 (zinc finger protein 384)
